Organism: Homo sapiens
Source: Harmonizome dataset DisGeNET Gene-Disease Associations
Set type: disease
Association: gene-disease associations curated from genetic association studies
Measurement: genetic association by data aggregation from genome-wide association and other genetic association studies

Genes (33):
- ACTB (actin beta)
- ATOH7 (atonal bHLH transcription factor 7)
- BCOR (BCL6 corepressor)
- CADPS2 (calcium dependent secretion activator 2)
- CCND3 (cyclin D3)
- CDK6 (cyclin dependent kinase 6)
- CDKN2A (cyclin dependent kinase inhibitor 2A)
- CITED2 (Cbp/p300 interacting transactivator with ED-rich tail 2)
- COL11A2 (collagen type XI alpha 2 chain)
- COL18A1 (collagen type XVIII alpha 1 chain)
- COL4A1 (collagen type IV alpha 1 chain)
- CRPPA (CDP-L-ribitol pyrophosphorylase A)
- CRYBA1 (crystallin beta A1)
- EGFR (epidermal growth factor receptor)
- FOXQ1 (forkhead box Q1)
- FZD4 (frizzled class receptor 4)
- GAPDH (glyceraldehyde-3-phosphate dehydrogenase)
- GFAP (glial fibrillary acidic protein)
- HIF1A (hypoxia inducible factor 1 subunit alpha)
- KDR (kinase insert domain receptor)
- MKI67 (marker of proliferation Ki-67)
- NDP (norrin cystine knot growth factor NDP)
- PARP1 (poly(ADP-ribose) polymerase 1)
- PAX6 (paired box 6)
- PCNA (proliferating cell nuclear antigen)
- PPARD (peroxisome proliferator activated receptor delta)
- RMDN1 (regulator of microtubule dynamics 1)
- RMDN2 (regulator of microtubule dynamics 2)
- RMDN3 (regulator of microtubule dynamics 3)
- SETD2 (SET domain containing 2, histone lysine methyltransferase)
- SYBU (syntabulin)
- TGFB2 (transforming growth factor beta 2)
- TSPAN12 (tetraspanin 12)

Gene list: Persistent Hyperplastic Primary Vitreous
NT MGI. (Human Disease Ontology, DOID_0060282)
Link: https://www.disgenet.org/browser/0/1/0/C0266568
